interstitial nucleus of the posterior limb of the anterior commissure
Mus musculus, Enrichr library Allen Brain Atlas

Set type: genes expressed above or below the brain average in a brain structure
Resource: http://www.brain-map.org/

Up-regulated or higher (301):
Rps6ka2, Polr2k, Slc2a10, Elfn1, C1ORF185, Bcorl1, INS, Zfp473, Gucy1a1, Kif23, Gpr6, Bcl2l2, Cpb1, C11ORF96, Gpc3, Pard3, Nxnl1, Gad1, Clrn1, Kin, Mdp1, Wdr76, Dpf1, Trim35, Pcsk9,
Acsm5, Kcnk18, Six3, Pmepa1, Hexb, Ppp1r2, Nme4, Man1a, Otor, Aurkc, Bub1b, Lingo3, Npy2r, Cdc42ep3, Zfp830, Ptbp1, ZNF688, Peg10, Mpzl1, Crhr2, Irak4, Kazn, Chl1, Tgm6, Inf2,
Actg1, Il20, Cd28, Blnk, Slc35d3, Trim14, Ric8b, Ivns1abp, Fat3, E2f3, Pbx3, Tomm70a, Rgs2, Pyroxd2, Pttg1ip, Sh2d5, Npat, Gpr88, Nt5e, Adamts15, B3galt1, Ucn, Vps54, Ebi3, Spata6,
Adora2a, Cdkn2a, Lrtm1, Cdh4, Rasd2, Msx2, C5ORF42, Ing4, Pax6, Dhx34, Araf, Epcam, ZNF613, Pth2r, Casp6, Fgd2, Adcy5, Epgn, Pard6b, Pnrc2, Gnpat, Ncf1, Col6a1, Lypd1, Tmtc1,
Csrnp2, Dda1, KIAA2022, Crybb1, Tceal9, Traf1, Fcer2a, Htr7, Serpina9, Lime1, Dkk2, Pde10a, Pkib, Klk9, C19ORF43, Necab2, Necab1, Strn, Ptpn6, Cpne5, Lpl, Ap4s1, Gpr101, Camk2d, Gcm2,
Ilf2, Fam110c, Tmem138, Klk10, Epha5, Gpr83, Nckap5, Bcr, Slc25a22, Elk3, ZNF726, Ssr3, Dgkb, Slk, Sit1, Mrps5, Fyco1, Sbsn, Cdc37, Bnc1, Slc9a1, DEFB116, Prr23a1, LOC102723545, Creb5,
Rbfox1, Wfs1, Htr1b, Cdo1, Efnb1, Angel2, Efna1, Metap1d, Rgs9, Crtc2, Npffr2, Drd1, Gprin3, Prrt4, Alk, SLC22A24, Il1b, Lpar2, Acy1, Fbxl16, Dab2ip, Drd2, Nagk, Pde1c, Ssbp2,
Npc2, Stk26, Dkc1, Myh11, Penk, Oxtr, Sebox, Zdhhc17, Sorbs2, Actl6b, Tax1bp1, C11ORF49, Siglecg, Ppp1r7, Cd68, Fndc3a, Pla2g5, Tmem11, Armc9, Tecta, Xrcc6, Clec7a, Tnmd, Abl1, Cabp2,
Prkar2b, Cacnb1, Dlx6, Twist1, Strc, FCGR1A, Saa1, Antxr1, ISY1-RAB43, Diablo, Apom, Wdr17, Tacr1, Ino80, Erbb4, Rai2, Pabpn1l, Fgf14, Mrpl1, Kctd11, Pnck, Slc30a10, Mphosph6, C10ORF90, Rmnd1,
Evi2b, Chmp1b, C1ORF123, Atxn7l1, Meis2, Dock10, Pgbd1, Kcnip2, Elmo1, Tmem120b, C10ORF54, Traip, Top2b, Polr3c, Rasgrp2, Helb, Gdf1, Pex12, Lancl2, Exoc3l, Prph2, Prph, Uqcrc2, Smagp, Ddx27, Cpne2,
Adgra2, Pdyn, C5ORF52, Rpl21, Bcl11b, Lrit2, Foxo3, Efhc2, Lrrc8e, Mms19, Tnfrsf8, MGC50722, Glce, Arhgap19, Sytl5, Acvr2a, Akap1, Rps6ka5, Otof, Tac1, Snrnp27, Cpa4, Stoml2, Mertk, Scn5a,
Fermt1, Dsc2, Gnal, Cd209a, Mcoln3, Mindy4, Gps2, Cpne4, Ankle2, Brip1, Cldn9, Ilkap, Arx, Xpo7, Lmo7, Mcm4, Clk2, Npepl1, N4bp2l2, Depdc1b, Rnf214, Gad2, Slc2a13, Slc35f1, Zfp3

Down-regulated or lower (300):
Abcc2, Abt1, Acadl, Ccr10, Acrv1, Adnp, Adpgk, Agtrap, Ahcyl2, Aifm3, Aldh9a1, Apcs, Arfip1, Arhgap12, Asap2, Atg4a, Atp2c1, B4galnt2, Bach2, Bcl6b, C15ORF27, C16ORF13, C17ORF74, C6ORF163, C7ORF62,
C9ORF64, C9orf72, Cabp4, Ccdc38, Ccl17, Ccnd3, Cdc25b, Cdc26, Cdc50b, Cdca4, Cdhr5, Cdk2ap2, Cdk5, Cdkn2b, Cdr2l, Cdx4, Cebpg, Cel, Cetn1, Cfap251, Chst7, Cidec, Clcn7, Ccr4, Cntn6,
Cpne1, Crlf2, Crygn, Cst8, Ctif, Ctnnal1, Cyb5d1, CYP4F12, CYP4F2, Dnase2a, Dnpep, Dscc1, Dtwd2, Dydc2, Dytn, Eci1, Eif3k, Eml3, Enpep, Entrep1, Ephb3, Epyc, Ern1, Etfb, Etfdh,
Eya3, F11, Fam185a, Fam53c, Fan1, Fancc, Fermt3, fh, Fignl1, Fmo3, G6pdx, Gba1, Gemin6, Ghsr, Gnrh1, Golph3, Gpatch2, Gpr183, Gpr22, Guca1a, Gxylt1, Hat1, Hck, Hdac7, Hepacam2,
Herc4, Hormad1, Hoxb6, Hsd11b2, Hspg2, Hus1, Ibsp, Igf1r, Ighmbp2, Il4i1, Impdh1, Ism1, Itih1, Itpkb, Jund, Kat5, Kcne3, Kcne4, Kcnh8, Kctd5, KIAA0040, Klhl9, Krt6b, Krt71, Krt81,
Lamtor3, Lars2, Layn, Lcn9, Lctl, Leo1, Letm2, Lipi, LOC100507656, Lpxn, Lrr1, Lrrc47, Lrrc63, Lrrc8c, Lsm5, Ltc4s, Ly6g5b, Ly6g6d, Mab21l2, Magea10, Mccc1, Mcm5, Metap1, Mettl1, Mex3c,
Minpp1, Mkrn2, Mkrn3, Mrpl18, Mrps11, Mtfr1, Myb, Myh13, Nags, Ncf4, Ncr1, Ndufc1, Nid1, Nipbl, Nrbp1, Nubp2, Oat, Odad4, Onecut1, Or10q1, OR51T1, Or52l1, OR7A17, Orai1, Osbpl1a,
Osr2, Pabir2, Pak4, Pals2, Pcbd2, Pcgf3, Pdcl3, Pik3ap1, Pkd2l1, Plg, Pmel, Pola1, Pou2af3, Ppie, Ppp3cc, Prmt7, Prpsap2, Prss41, Psen2, Psmb9, Psmc2, Psmg3, Pstk, Ptgfr, Ptpn22,
Pudp, Rab20, Rad17, Rad50, Ranbp6, Rb1cc1, Rbm27, Rbpj, Rdm1, Reg3a, Rgs9bp, Rhof, Rnf144a, Rnf41, Rpl3l, Rpp30, Rptn, Rtkn2, Rttn, S100a4, Sack1c, Samd10, Scara5, Sdsl, Sec24b,
SERHL2, Serp1, Serpinb7, Sfn, Shroom1, Slc20a2, Slc25a15, Slc25a39, Slc61a1, Slc7a10, Slc7a6os, Smad9, Smarcd2, Smc6, Snx9, Sowahb, Sp1, Spry4, Spz1, Srl, Srpra, Srprb, Stambpl1, Stat3, STRA13,
Styxl1, Sufu, Sun3, Syt8, TAZ, Tektl1, Tfe3, Thrsp, Tle6, Tmem129, Tmem185b, Tmem190, Tmem207, Tmem67, Tmem89, TNFRSF10A, Tnfsf13b, Tnfsf8, Tnks2, Tnxb, Tonsl, Tpcn2, Traf5, Trim56, Trip6,
Tspan6, Tst, Tstd2, Ttf2, Ttn, Tyk2, Ubash3a, Ube2t, Ube2u, Ubxn2a, Ufsp2, Ugt2a3, Vars1, Vma12, Vpreb3, Wwox, Zan, Zbtb40, Zkscan5, Zmat1, ZNF14, ZNF251, ZNF790, Zp3, Zswim5
